colon cancer
Rattus norvegicus, Alliance of Genome Resources disease annotations

A colorectal cancer that is located in the colon.

Identifier: DOID:219
Synonyms: cancer of colon; cancer of the colon; Colon Cancers; colonic cancer; colonic cancers; malignant tumor of colon
Parent terms: is a Colonic Neoplasms; is a colorectal cancer
Child terms with annotated genes: descending colon cancer (1); colon carcinoma (82); ascending colon cancer (2)
Evidence codes: IAGP association of genotype and phenotype; IDA direct assay; IEA electronic annotation; IEP expression pattern

Associated genes (126):
- Actr1a (actin related protein 1A): marker via orthology, IEA based on ACTR1A (Hsa)
- Acvr2a (activin A receptor type 2A): implicated via orthology, IEA based on ACVR2A (Hsa)
- Ada (adenosine deaminase): marker via orthology, IEA based on ADA (Hsa) | implicated via orthology, IEA based on ADA (Hsa)
- Akt1 (AKT serine/threonine kinase 1): marker via orthology, IEA based on AKT1 (Hsa) | implicated via orthology, IEA based on AKT1 (Hsa) | marker, IEP PMID:33360052
- Akt3 (AKT serine/threonine kinase 3): implicated via orthology, IEA based on AKT3 (Hsa)
- Apaf1 (apoptotic peptidase activating factor 1): marker, IEP PMID:22369161
- Apc (APC regulator of WNT signaling pathway): implicated, IAGP PMID:19694754; IAGP (Apc<m1Kyo>) PMID:19694754
- Apobec1 (apolipoprotein B mRNA editing enzyme catalytic subunit 1): marker, IEP PMID:12020819
- Arid1a (AT-rich interaction domain 1A): implicated via orthology, IEA based on ARID1A (Hsa)
- Atg101 (autophagy related 101): marker via orthology, IEA based on ATG101 (Hsa)
- Atr (ATR checkpoint kinase): implicated via orthology, IEA based on ATR (Hsa); IEA based on MEC1 (Sce)
- Axin1 (axin 1): marker, IEP PMID:28032729
- Azgp1 (alpha-2-glycoprotein 1, zinc-binding): marker via orthology, IEA based on AZGP1 (Hsa)
- Bad (BCL2-associated agonist of cell death): implicated, IDA PMID:21214291
- Bcl2 (BCL2, apoptosis regulator): implicated, IDA PMID:21214291
- Bik (BCL2-interacting killer): implicated via orthology, IEA based on BIK (Hsa)
- Birc3 (baculoviral IAP repeat-containing 3): marker via orthology, IEA based on BIRC3 (Hsa)
- Brca1 (BRCA1, DNA repair associated): implicated via orthology, IEA based on BRCA1 (Hsa) | marker via orthology, IEA based on BRCA1 (Hsa)
- Brd4 (bromodomain containing 4): implicated via orthology, IEA based on BRD4 (Hsa)
- Calr (calreticulin): marker via orthology, IEA based on CALR (Hsa) | implicated via orthology, IEA based on CALR (Hsa)
- Casp3 (caspase 3): marker via orthology, IEA based on CASP3 (Hsa) | implicated via orthology, IEA based on CASP3 (Hsa)
- Casp7 (caspase 7): implicated via orthology, IEA based on CASP7 (Hsa)
- Cbs (cystathionine beta synthase): implicated via orthology, IEA based on CYS4 (Sce)
- Ccl2 (C-C motif chemokine ligand 2): marker, IEP PMID:21268133
- Ccl3 (C-C motif chemokine ligand 3): marker, IEP PMID:21268133
- Ccnd2 (cyclin D2): marker, IEP PMID:15059925
- Ccng2 (cyclin G2): marker via orthology, IEA based on CCNG2 (Hsa)
- Chaf1a (chromatin assembly factor 1 subunit A): marker via orthology, IEA based on CHAF1A (Hsa) | implicated via orthology, IEA based on CHAF1A (Hsa)
- Chka (choline kinase alpha): marker, IEP PMID:10622531
- Chuk (component of inhibitor of nuclear factor kappa B kinase complex): marker via orthology, IEA based on CHUK (Hsa)
- Col6a3 (collagen type VI alpha 3 chain): marker via orthology, IEA based on COL6A3 (Hsa)
- Cripto (cripto, EGF-CFC family member): implicated via orthology, IEA based on CRIPTO (Hsa)
- Crp (C-reactive protein): marker, IEP PMID:23008118
- Csnk1d (casein kinase 1, delta): marker via orthology, IEA based on CSNK1D (Hsa)
- Csnk1e (casein kinase 1, epsilon): marker via orthology, IEA based on CSNK1E (Hsa)
- Ctns (cystinosin, lysosomal cystine transporter): implicated via orthology, IEA based on ERS1 (Sce)
- Cyp24a1 (cytochrome P450, family 24, subfamily a, polypeptide 1): implicated via orthology, IEA based on CYP24A1 (Hsa) | marker via orthology, IEA based on CYP24A1 (Hsa)
- Cyp2e1 (cytochrome P450, family 2, subfamily e, polypeptide 1): marker, IEP PMID:30720227
- Esr2 (estrogen receptor 2): implicated, IDA PMID:19141699
- Ezh2 (enhancer of zeste 2 polycomb repressive complex 2 subunit): marker via orthology, IEA based on EZH2 (Hsa)
- Fgfr4 (fibroblast growth factor receptor 4): marker via orthology, IEA based on FGFR4 (Hsa)
- Gpx1 (glutathione peroxidase 1): marker via orthology, IEA based on GPX1 (Hsa)
- Gpx4 (glutathione peroxidase 4): marker via orthology, IEA based on GPX4 (Hsa)
- Gsk3b (glycogen synthase kinase 3 beta): marker, IEP PMID:22561258
- Hs3st2 (heparan sulfate-glucosamine 3-sulfotransferase 2): implicated via orthology, IEA based on HS3ST2 (Hsa)
- Hsp90aa1 (heat shock protein 90 alpha family class A member 1): marker via orthology, IEA based on HSP90AA1 (Hsa)
- Htra1 (HtrA serine peptidase 1): implicated via orthology, IEA based on HTRA1 (Hsa)
- Ikbkb (inhibitor of nuclear factor kappa B kinase subunit beta): marker, IEP PMID:20143392
- Il10 (interleukin 10): implicated via orthology, IEA based on IL10 (Hsa)
- Il33 (interleukin 33): marker, IEP PMID:31407335
- Il7r (interleukin 7 receptor): implicated via orthology, IEA based on IL7R (Hsa)
- Jak2 (Janus kinase 2): marker, IEP PMID:33360052
- Junb (JunB proto-oncogene, AP-1 transcription factor subunit): marker via orthology, IEA based on JUNB (Hsa)
- Kdm3a (lysine demethylase 3A): implicated via orthology, IEA based on KDM3A (Hsa)
- Kdm5c (lysine demethylase 5C): marker via orthology, IEA based on KDM5C (Hsa)
- Lcn2 (lipocalin 2): marker, IEP PMID:20043115
- Lgals3 (galectin 3): marker, IEP PMID:28032729
- Lif (LIF, interleukin 6 family cytokine): marker via orthology, IEA based on LIF (Hsa)
- Lrp1b (LDL receptor related protein 1B): implicated via orthology, IEA based on LRP1B (Hsa)
- Map2k3 (mitogen activated protein kinase kinase 3): marker via orthology, IEA based on MAP2K3 (Hsa)
- Mapk1 (mitogen activated protein kinase 1): marker, IEP PMID:19876598
- Mapk14 (mitogen activated protein kinase 14): implicated via orthology, IEA based on MAPK14 (Hsa)
- Mcl1 (MCL1 apoptosis regulator, BCL2 family member): marker via orthology, IEA based on MCL1 (Hsa)
- Mir10a (microRNA 10a): marker via orthology, IEA based on MIR10A (Hsa)
- Mir126a (microRNA 126a): marker via orthology, IEA based on MIR126 (Hsa)
- Mir136 (microRNA 136): marker via orthology, IEA based on MIR136 (Hsa)
- Mir143 (microRNA 143): marker via orthology, IEA based on MIR143 (Hsa)
- Mir145 (microRNA 145): marker via orthology, IEA based on MIR145 (Hsa)
- Mir148a (microRNA 148a): marker via orthology, IEA based on MIR148A (Hsa)
- Mir151 (microRNA 151): marker via orthology, IEA based on MIR151A (Hsa)
- Mir155 (microRNA 155): marker via orthology, IEA based on MIR155 (Hsa)
- Mir193a (microRNA 193a): implicated via orthology, IEA based on MIR193A (Hsa)
- Mir196a1 (microRNA 196a-1): marker via orthology, IEA based on MIR196A1 (Hsa)
- Mir196b (microRNA 196b): marker via orthology, IEA based on MIR196B (Hsa)
- Mir200b (microRNA 200b): marker via orthology, IEA based on MIR200B (Hsa)
- Mir21 (microRNA 21): marker via orthology, IEA based on MIR21 (Hsa)
- Mir22 (microRNA 22): marker via orthology, IEA based on MIR22 (Hsa)
- Mir30b (microRNA 30b): marker via orthology, IEA based on MIR30B (Hsa)
- Mki67 (marker of proliferation Ki-67): marker, IEP PMID:33360052
- Mlh1 (mutL homolog 1): marker via orthology, IEA based on MLH1 (Hsa)
- Mmp3 (matrix metallopeptidase 3): marker, IEP PMID:20043115
- Mre11 (MRE11 double strand break repair nuclease): implicated via orthology, IEA based on MRE11 (Hsa)
- Msh2 (mutS homolog 2): marker via orthology, IEA based on MSH2 (Hsa) | implicated via orthology, IEA based on MSH2 (Hsa)
- Mtor (mechanistic target of rapamycin kinase): marker, IEP PMID:33360052
- Mtus1 (microtubule associated scaffold protein 1): marker via orthology, IEA based on MTUS1 (Hsa)
- Muc2 (mucin 2, oligomeric mucus/gel-forming): marker, IEP PMID:20459814; IEP PMID:17847023
- Mycbp2 (MYC binding protein 2): marker via orthology, IEA based on MYCBP2 (Hsa)
- Nanog (Nanog homeobox): implicated, IDA PMID:22641368
- Ncoa6 (nuclear receptor coactivator 6): implicated via orthology, IEA based on NCOA6 (Hsa)
- Nelfcd (negative elongation factor complex member C/D): marker via orthology, IEA based on NELFCD (Hsa)
- Nf1 (neurofibromin 1): marker via orthology, IEA based on NF1 (Hsa)
- Nqo1 (NAD(P)H quinone dehydrogenase 1): implicated, IDA PMID:19424637
- Nr5a2 (nuclear receptor subfamily 5, group A, member 2): marker via orthology, IEA based on NR5A2 (Hsa)
- Pik3r2 (phosphoinositide-3-kinase regulatory subunit 2): marker via orthology, IEA based on PIK3R2 (Hsa)
- Pik3r5 (phosphoinositide-3-kinase, regulatory subunit 5): implicated via orthology, IEA based on PIK3R5 (Hsa)
- Plcg1 (phospholipase C, gamma 1): marker, IEP PMID:7812955
- Plk4 (polo-like kinase 4): marker via orthology, IEA based on PLK4 (Hsa)
- Pparg (peroxisome proliferator-activated receptor gamma): implicated via orthology, IEA based on PPARG (Hsa)
- Prkaa1 (protein kinase AMP-activated catalytic subunit alpha 1): implicated via orthology, IEA based on PRKAA1 (Hsa)
- Pten (phosphatase and tensin homolog): marker via orthology, IEA based on PTEN (Hsa)
- Ptger3 (prostaglandin E receptor 3): marker, IEP PMID:15247185
- Ptpn13 (protein tyrosine phosphatase, non-receptor type 13): implicated via orthology, IEA based on PTPN13 (Hsa)
- Rad52 (RAD52 DNA repair protein): implicated via orthology, IEA based on RAD52 (Hsa)
- Reg1a (regenerating family member 1 alpha): marker, IEP PMID:2332435
- Rictor (RPTOR independent companion of MTOR, complex 2): marker via orthology, IEA based on RICTOR (Hsa) | implicated via orthology, IEA based on RICTOR (Hsa)
- Riok1 (RIO kinase 1): implicated via orthology, IEA based on RIO1 (Sce)
- Rnf43 (ring finger protein 43): marker via orthology, IEA based on RNF43 (Hsa)
- Rps6kb1 (ribosomal protein S6 kinase B1): marker, IEP PMID:33360052
- Slc7a5 (solute carrier family 7 member 5): implicated via orthology, IEA based on SLC7A5 (Hsa)
- Slco1b2 (solute carrier organic anion transporter family member 1B2): marker via orthology, IEA based on SLCO1B3 (Hsa)
- Smad2 (SMAD family member 2): marker, IEP PMID:33360052
- Smad4 (SMAD family member 4): marker via orthology, IEA based on SMAD4 (Hsa) | marker, IEP PMID:33360052
- Smo (smoothened, frizzled class receptor): marker via orthology, IEA based on SMO (Hsa)
- Src (SRC proto-oncogene, non-receptor tyrosine kinase): implicated via orthology, IEA based on SRC (Hsa)
- Srsf1 (serine and arginine rich splicing factor 1): marker via orthology, IEA based on SRSF1 (Hsa)
- Stat3 (signal transducer and activator of transcription 3): marker via orthology, IEA based on STAT3 (Hsa) | marker, IEP PMID:33360052
- Tff3 (trefoil factor 3): marker, IEP PMID:17847023
- Tgfb1 (transforming growth factor, beta 1): marker, IEP PMID:33360052
- Tgfb3 (transforming growth factor, beta 3): marker via orthology, IEA based on TGFB3 (Hsa)
- Tgfbr2 (transforming growth factor, beta receptor 2): implicated via orthology, IEA based on TGFBR2 (Hsa)
- Tle5 (TLE family member 5, transcriptional modulator): marker via orthology, IEA based on TLE5 (Hsa)
- Tnfaip3 (TNF alpha induced protein 3): marker via orthology, IEA based on TNFAIP3 (Hsa)
- Tnfrsf10b (TNF receptor superfamily member 10b): marker, IEP PMID:20428773
- Ubr5 (ubiquitin protein ligase E3 component n-recognin 5): marker via orthology, IEA based on UBR5 (Hsa)
- Vegfa (vascular endothelial growth factor A): marker, IEP PMID:21268133
- Wnt5a (Wnt family member 5A): marker, IEP PMID:28032729

Further genes annotated to more specific terms (70):
- Slc22a18 (solute carrier family 22, member 18)
- Tyms (thymidylate synthetase)
- Srsf4 (serine and arginine rich splicing factor 4)
- Mmp2 (matrix metallopeptidase 2)
- Mapk3 (mitogen activated protein kinase 3)
- Pfas (phosphoribosylformylglycinamidine synthase)
- Efnb2 (ephrin B2)
- Tnfrsf1b (TNF receptor superfamily member 1B)
- Stat1 (signal transducer and activator of transcription 1)
- Fut1 (fucosyltransferase 1)
- Gstp1 (glutathione S-transferase pi 1)
- Eef2 (eukaryotic translation elongation factor 2)
- Uba52 (ubiquitin A-52 residue ribosomal protein fusion product 1)
- Anxa7 (annexin A7)
- Tnfrsf17 (TNF receptor superfamily member 17)
- Axin2 (axin 2)
- Abhd5 (abhydrolase domain containing 5, lysophosphatidic acid acyltransferase)
- Mgmt (O-6-methylguanine-DNA methyltransferase)
- Tgfb2 (transforming growth factor, beta 2)
- Gstk1 (glutathione S-transferase kappa 1)
- Tnfrsf1a (TNF receptor superfamily member 1A)
- Fosl1 (FOS like 1, AP-1 transcription factor subunit)
- Hpgd (15-hydroxyprostaglandin dehydrogenase)
- Myd88 (MYD88, innate immune signal transduction adaptor)
- Pik3ca (phosphatidylinositol-4,5-bisphosphate 3-kinase, catalytic subunit alpha)
- Srsf5 (serine and arginine rich splicing factor 5)
- Chd4 (chromodomain helicase DNA binding protein 4)
- Gata1 (GATA binding protein 1)
- Srsf6 (serine and arginine rich splicing factor 6)
- Prf1 (perforin 1)
- Fosl2 (FOS like 2, AP-1 transcription factor subunit)
- Daxx (death-domain associated protein)
- Pik3r3 (phosphoinositide-3-kinase regulatory subunit 3)
- Flt3lg (Fms related receptor tyrosine kinase 3 ligand)
- Cxcl6 (C-X-C motif chemokine ligand 6)
- Vegfc (vascular endothelial growth factor C)
- Tet2 (tet methylcytosine dioxygenase 2)
- Gsto1 (glutathione S-transferase omega 1)
- Tlr3 (toll-like receptor 3)
- Stat5a (signal transducer and activator of transcription 5A)
- Stat6 (signal transducer and activator of transcription 6)
- Kdm6a (lysine demethylase 6A)
- Bax-ps2 (BCL2-associated X protein, pseudogene 2)
- Pole (DNA polymerase epsilon, catalytic subunit)
- Foxa1 (forkhead box A1)
- Nos2 (nitric oxide synthase 2)
- RT1-Ba (RT1 class II, locus Ba)
- Braf (B-Raf proto-oncogene, serine/threonine kinase)
- Crkl (CRK like proto-oncogene, adaptor protein)
- Smc2 (structural maintenance of chromosomes 2)
- Stat5b (signal transducer and activator of transcription 5B)
- Rac1 (Rac family small GTPase 1)
- Bax (BCL2 associated X, apoptosis regulator)
- Csf1r (colony stimulating factor 1 receptor)
- Rnaset2-ps1 (ribonuclease T2, pseudogene 1)
- Fech (ferrochelatase)
- Igf2r (insulin-like growth factor 2 receptor)
- Ctnnb1 (catenin beta 1)
- Fut2 (fucosyltransferase 2)
- Mmp9 (matrix metallopeptidase 9)
- Pcsk5 (proprotein convertase subtilisin/kexin type 5)
- Ca12 (carbonic anhydrase 12)
- Rnaset2 (ribonuclease T2)
- Stat4 (signal transducer and activator of transcription 4)
- Runx1 (RUNX family transcription factor 1)
- Kmt2d (lysine methyltransferase 2D)
- Gstt1 (glutathione S-transferase theta 1)
- Lox (lysyl oxidase)
- Map2k7 (mitogen activated protein kinase kinase 7)
- Hmgb1 (high mobility group box 1)
